GO term: glyoxylate catabolic process
Species: Sus scrofa
Database: Gene Ontology annotations
Description: The chemical reactions and pathways resulting in the breakdown of glyoxylate, the anion of glyoxylic acid, HOC-COOH.
Identifier: GO:0009436
Synonyms: glyoxylate breakdown; glyoxylate catabolism; glyoxylate degradation
Parent terms: is a aldehyde catabolic process; is a glyoxylate metabolic process; is a monocarboxylic acid catabolic process
Aspect: biological process
Evidence codes: IBA biological aspect of ancestor; IEA electronic annotation

Genes annotated directly (3):
- HOGA1 (4-hydroxy-2-oxoglutarate aldolase 1): involved in, IBA; IEA
- AGXT (alanine--glyoxylate aminotransferase): involved in, IBA; IEA
- AGXT2 (alanine--glyoxylate aminotransferase 2): involved in, IBA; IEA
